Organism: Homo sapiens
Source: miEAA, miRBase Seed family mature

microRNAs (4):
hsa-miR-149-3p, hsa-miR-4728-5p, hsa-miR-6785-5p, hsa-miR-6883-5p

microRNA set: GGGAGGG
